orlistat CTD 00002339
Homo sapiens, Enrichr library DSigDB

Set type: genes related to a drug: targets, kinase assay hits, perturbation signatures and literature links
Resource: http://tanlab.ucdenver.edu/DSigDB/DSigDBv1.0/

Genes (57):
- ETV4 (ETS variant transcription factor 4)
- TDP1 (tyrosyl-DNA phosphodiesterase 1)
- GCG (glucagon)
- NPY (neuropeptide Y)
- EIF2A (eukaryotic translation initiation factor 2A)
- TNNC1 (troponin C1, slow skeletal and cardiac type)
- GPX8 (glutathione peroxidase 8 (putative))
- PLA2G7 (phospholipase A2 group VII)
- TNFSF10 (TNF superfamily member 10)
- CLPS (colipase)
- DDIT3 (DNA damage inducible transcript 3)
- CCK (cholecystokinin)
- TNF (tumor necrosis factor)
- PNLIPRP2 (pancreatic lipase related protein 2 (gene/pseudogene))
- GIP (gastric inhibitory polypeptide)
- ATF4 (activating transcription factor 4)
- GHRL (ghrelin and obestatin prepropeptide)
- CYP3A4 (cytochrome P450 family 3 subfamily A member 4)
- DAGLA (diacylglycerol lipase alpha)
- ERN1 (endoplasmic reticulum to nucleus signaling 1)
- PON1 (paraoxonase 1)
- PARP1 (poly(ADP-ribose) polymerase 1)
- TNNI3 (troponin I3, cardiac type)
- NR1I2 (nuclear receptor subfamily 1 group I member 2)
- LPL (lipoprotein lipase)
- PPY (pancreatic polypeptide)
- CXCL8 (C-X-C motif chemokine ligand 8)
- KRT81 (keratin 81)
- SLC22A2 (solute carrier family 22 member 2)
- CASP3 (caspase 3)
- SEC24D (SEC24 homolog D, COPII component)
- EIF4E (eukaryotic translation initiation factor 4E)
- HSPA5 (heat shock protein family A (Hsp70) member 5)
- PNLIP (pancreatic lipase)
- KDELR3 (KDEL endoplasmic reticulum protein retention receptor 3)
- INS (insulin)
- CDKN1B (cyclin dependent kinase inhibitor 1B)
- DDIT4 (DNA damage inducible transcript 4)
- LIPF (lipase F, gastric type)
- RB1 (RB transcriptional corepressor 1)
- CASP8 (caspase 8)
- NTS (neurotensin)
- ERBB2 (erb-b2 receptor tyrosine kinase 2)
- ABHD12 (abhydrolase domain containing 12, lysophospholipase)
- PYY (peptide YY)
- DAGLB (diacylglycerol lipase beta)
- XBP1 (X-box binding protein 1)
- CEL (carboxyl ester lipase)
- IL6 (interleukin 6)
- HBA1 (hemoglobin subunit alpha 1)
- PAFAH2 (platelet activating factor acetylhydrolase 2)
- SKP2 (S-phase kinase associated protein 2)
- TNNT2 (troponin T2, cardiac type)
- CPB2 (carboxypeptidase B2)
- FASN (fatty acid synthase)
- KDR (kinase insert domain receptor)
- ABHD16A (abhydrolase domain containing 16A, phospholipase)
